Organism: Homo sapiens
Source: miEAA, GO Annotations indirect mature

microRNAs (84):
- hsa-miR-100-5p
- hsa-miR-185-5p
- hsa-miR-100-3p
- hsa-miR-6818-5p
- hsa-miR-3611
- hsa-miR-1260b
- hsa-miR-124-3p
- hsa-miR-6790-5p
- hsa-miR-520g-3p
- hsa-miR-766-3p
- hsa-miR-3619-5p
- hsa-miR-92a-3p
- hsa-miR-4768-5p
- hsa-miR-6731-5p
- hsa-miR-3911
- hsa-miR-4496
- hsa-miR-1238-5p
- hsa-miR-192-5p
- hsa-miR-484
- hsa-miR-761
- hsa-miR-510-3p
- hsa-miR-6833-3p
- hsa-miR-595
- hsa-miR-8085
- hsa-miR-6165
- hsa-miR-520h
- hsa-miR-130b-5p
- hsa-miR-99a-5p
- hsa-miR-155-5p
- hsa-miR-532-3p
- hsa-miR-4481
- hsa-miR-4694-3p
- hsa-miR-147a
- hsa-miR-4753-3p
- hsa-miR-346
- hsa-miR-1255a
- hsa-miR-1224-3p
- hsa-miR-6128
- hsa-miR-7114-3p
- hsa-miR-214-3p
- hsa-miR-375-3p
- hsa-miR-4306
- hsa-miR-335-5p
- hsa-miR-4796-3p
- hsa-miR-24-3p
- hsa-miR-5093
- hsa-miR-488-3p
- hsa-miR-5010-3p
- hsa-miR-1180-5p
- hsa-miR-1260a
- hsa-miR-6867-5p
- hsa-miR-873-5p
- hsa-miR-18a-3p
- hsa-miR-4745-5p
- hsa-miR-3928-5p
- hsa-miR-711
- hsa-miR-1299
- hsa-miR-574-5p
- hsa-miR-6788-5p
- hsa-miR-21-5p
- hsa-miR-6778-5p
- hsa-miR-4261
- hsa-miR-215-5p
- hsa-miR-191-5p
- hsa-miR-205-5p
- hsa-miR-2276-5p
- hsa-miR-1233-5p
- hsa-miR-4524a-3p
- hsa-miR-1255b-5p
- hsa-miR-3121-5p
- hsa-miR-6806-3p
- hsa-miR-6757-5p
- hsa-miR-4644
- hsa-miR-30c-1-3p
- hsa-miR-6892-3p
- hsa-miR-642a-5p
- hsa-miR-4658
- hsa-miR-6878-5p
- hsa-miR-30c-2-3p
- hsa-miR-5187-5p
- hsa-miR-4758-5p
- hsa-miR-127-5p
- hsa-miR-875-3p
- hsa-miR-7156-3p

microRNA set: oxidoreductase activity, acting on the CH-CH group of donors, NAD or NADP as acceptor (GO:0016628)
